Organism: Homo sapiens
Source: miEAA, NPInter mature

microRNAs (153):
hsa-miR-449b-3p, hsa-miR-519e-3p, hsa-miR-27a-3p, hsa-miR-100-3p, hsa-miR-449c-3p, hsa-miR-4262, hsa-miR-548b-3p, hsa-miR-211-5p, hsa-miR-33a-3p, hsa-miR-641, hsa-miR-942-5p, hsa-miR-593-3p, hsa-miR-30a-3p, hsa-miR-193b-3p, hsa-miR-548c-3p, hsa-miR-1299, hsa-miR-27b-3p, hsa-miR-214-3p, hsa-miR-181b-5p, hsa-miR-30c-1-3p, hsa-miR-495-3p, hsa-miR-1286, hsa-miR-297, hsa-miR-216b-5p, hsa-miR-633,
hsa-miR-655-3p, hsa-miR-181d-5p, hsa-miR-424-3p, hsa-miR-548d-3p, hsa-miR-145-3p, hsa-miR-559, hsa-miR-30e-3p, hsa-miR-4269, hsa-miR-3201, hsa-miR-144-3p, hsa-miR-10a-3p, hsa-miR-548p, hsa-miR-4307, hsa-miR-581, hsa-miR-205-5p, hsa-miR-599, hsa-miR-204-5p, hsa-miR-128-3p, hsa-miR-3169, hsa-miR-1248, hsa-miR-598-3p, hsa-miR-454-3p, hsa-miR-3187-3p, hsa-miR-30d-3p, hsa-miR-636,
hsa-miR-665, hsa-miR-186-3p, hsa-miR-587, hsa-miR-761, hsa-miR-513a-3p, hsa-miR-452-3p, hsa-miR-4320, hsa-miR-23a-3p, hsa-miR-93-3p, hsa-miR-509-3p, hsa-miR-381-3p, hsa-miR-491-3p, hsa-miR-527, hsa-miR-940, hsa-miR-182-3p, hsa-miR-181a-3p, hsa-miR-449a, hsa-miR-34c-3p, hsa-miR-548n, hsa-miR-520h, hsa-miR-6866-3p, hsa-miR-4328, hsa-miR-1911-3p, hsa-miR-2113, hsa-miR-548j-5p,
hsa-miR-9-3p, hsa-miR-130a-3p, hsa-miR-21-3p, hsa-miR-548v, hsa-miR-3065-3p, hsa-miR-877-3p, hsa-miR-4317, hsa-miR-1323, hsa-miR-548a-5p, hsa-miR-200c-3p, hsa-miR-138-2-3p, hsa-miR-16-1-3p, hsa-miR-520g-3p, hsa-miR-579-3p, hsa-miR-409-3p, hsa-miR-363-3p, hsa-miR-3681-3p, hsa-miR-222-3p, hsa-miR-22-3p, hsa-miR-187-3p, hsa-miR-499a-3p, hsa-miR-330-3p, hsa-miR-582-3p, hsa-miR-524-3p, hsa-miR-338-3p,
hsa-miR-1910-5p, hsa-miR-10b-3p, hsa-miR-224-3p, hsa-miR-766-3p, hsa-miR-221-3p, hsa-miR-5688, hsa-miR-518a-3p, hsa-miR-1255a, hsa-miR-515-3p, hsa-miR-890, hsa-miR-3175, hsa-miR-148a-3p, hsa-miR-216a-3p, hsa-miR-432-3p, hsa-miR-374b-3p, hsa-miR-30b-3p, hsa-miR-34a-3p, hsa-miR-466, hsa-miR-548i, hsa-miR-4263, hsa-miR-374c-5p, hsa-miR-548w, hsa-miR-142-3p, hsa-miR-17-3p, hsa-miR-130b-3p,
hsa-miR-548h-5p, hsa-miR-23b-3p, hsa-miR-34b-3p, hsa-miR-1255b-5p, hsa-miR-516b-3p, hsa-miR-15b-5p, hsa-miR-3163, hsa-miR-508-3p, hsa-miR-300, hsa-miR-1283, hsa-miR-181c-3p, hsa-miR-509-3-5p, hsa-miR-502-3p, hsa-miR-335-3p, hsa-miR-545-3p, hsa-miR-370-3p, hsa-miR-770-5p, hsa-miR-188-3p, hsa-miR-1207-3p, hsa-miR-4275, hsa-miR-520d-3p, hsa-miR-551b-3p, hsa-miR-4289, hsa-miR-1246, hsa-miR-548k,
hsa-miR-548o-3p, hsa-miR-501-3p, hsa-miR-218-1-3p

microRNA set: MARCKS
